Organism: Mus musculus
Source: miEAA, miRWalk GO mature

microRNAs (16):
- mmu-miR-103-3p
- mmu-miR-122-5p
- mmu-miR-126a-3p
- mmu-miR-126a-5p
- mmu-miR-134-5p
- mmu-miR-155-5p
- mmu-miR-16-5p
- mmu-miR-17-5p
- mmu-miR-181a-5p
- mmu-miR-19b-3p
- mmu-miR-301b-3p
- mmu-miR-340-5p
- mmu-miR-425-5p
- mmu-miR-451a
- mmu-miR-758-3p
- mmu-miR-9-5p

microRNA set: GO0000980 rna polymerase ii distal enhancer sequence specific dna binding
